Disease: non-syndromic X-linked intellectual disability 97
Species: Rattus norvegicus
Database: Rat Genome Database disease ontology annotations
Description: A non-syndromic X-linked intellectual disability characterized by mild to moderate intellectual disability with speech delay that has material basis in mutation in the ZNF711 gene on chromosome Xq21.1.
Identifier: DOID:0112046
Synonyms: INTELLECTUAL DISABILITY, X-LINKED 97; MRX65; MRX97; MRXZ; nonsyndromic X-linked intellectual developmental disorder 97; XLID97
Parent terms: is a non-syndromic X-linked intellectual disability
Evidence codes: ISO sequence orthology

Genes annotated directly (1):
- Zfp711 (zinc finger protein 711): ISO from OMIM; ISO from ClinVar PMID:25741868
